GO term: leucine-tRNA ligase activity
Species: Arabidopsis thaliana
Database: Gene Ontology annotations
Description: Catalysis of the reaction: leucine + ATP + tRNA(Leu) = AMP + diphosphate + 2 H+ + Leu-tRNA(Leu).
Identifier: GO:0004823
Synonyms: leucyl-tRNA synthetase activity
Parent terms: is a aminoacyl-tRNA ligase activity
Aspect: molecular function
Evidence codes: IBA biological aspect of ancestor; IEA electronic annotation

Genes annotated directly (2):
- EMB2369 (tRNA synthetase class I (I, L, M and V) family protein): enables, IEA; IBA
- AT1G09620 (ATP binding/leucine-tRNA ligases/aminoacyl-tRNA ligase): enables, IEA; IBA
